GO term: peptidyl-lysine hydroxylation to 5-hydroxy-L-lysine
Species: Xenopus laevis
Database: Gene Ontology annotations
Description: The hydroxylation of peptidyl-lysine to peptidyl-5-hydroxy-L-lysine.
Identifier: GO:0018395
Parent terms: is a peptidyl-lysine hydroxylation
Aspect: biological process
Evidence codes: ISS sequence or structural similarity

Genes annotated directly (2):
- jmjd6.S (jumonji domain containing 6 S homeolog): acts upstream of or within, ISS
- jmjd6.L (jumonji domain containing 6 L homeolog): acts upstream of or within, ISS
